Organism: Caenorhabditis elegans
Source: WormEnrichr library Anatomic Associations WormBase 2018
Set type: genes associated with an anatomical structure

Genes (18):
- nhr-2 (Nuclear hormone receptor family member nhr-2)
- elt-6 (Transcription factor elt-6)
- ceh-43 (Homeobox domain-containing protein;Homeobox protein ceh-43)
- inx-3 (Innexin-3)
- scc-1 (Sister chromatid cohesion protein 1)
- mes-3 (Polycomb protein mes-3)
- unc-40 (Netrin receptor unc-40)
- ceh-13 (Homeobox protein ceh-13)
- sdz-36 (SKN-1 Dependent Zygotic transcript)
- plp-1 (Transcriptional activator plp-1)
- sdz-4 (F-box domain-containing protein)
- egl-18 (Putative transcription factor egl-18)
- sdz-33 (F-box associated domain-containing protein sdz-33)
- sun-1 (Sun domain-containing protein 1)
- ten-1 (EGF-like domain-containing protein;Teneurin-1;Tox-GHH domain-containing protein)
- mrg-1 (Mortality factor related protein 1)
- cnd-1 (Neurogenic differentiation factor 1)
- ref-1 (Regulator of fusion ref-1)

Gene set: ABprpp(WBbt:0006347)
